RecQ family helicase-topoisomerase III complex
Bos taurus, Gene Ontology annotations

A complex containing a RecQ family helicase and a topoisomerase III homologue (a member of the topoisomerase type IA subfamily); may also include one or more additional proteins; conserved from E. coli to human.

Identifier: GO:0031422
Synonyms: RecQ helicase-Topo III complex
Parent terms: is a DNA helicase complex; part of chromosome
Aspect: cellular component
Evidence codes: IBA biological aspect of ancestor; IEA electronic annotation

Genes annotated directly (3):
- BLM (BLM RecQ like helicase): part of, IEA
- RMI1 (RecQ mediated genome instability 1): part of, IBA; IEA
- TOP3A (DNA topoisomerase III alpha): part of, IEA
